PMC4391502-elife04525s003.xlsx-N-9 DOWN-regulated genes-GENE SYMBOL
Homo sapiens, Enrichr library Rummagene signatures

Study: PMC4391502
Set type: gene sets mined from supplementary tables of open-access papers
Resource: https://rummagene.com/

Labelled down (57):
TMEM37, ABCG1, RARRES2, IGFBP3, TAGLN, CUEDC1, RORA, HLA-DRB1, NAALADL1, LRRN2, HINT3, SEPTIN6, PTPRC, ATP12A, HLA-DRB5, CXCL12, NCF1C, HLA-DRB3, RETNLB, FAM107A, SELENBP1, MT1X, CD74, TNFRSF13B, MT2A,
NCF1B, TMEM140, PGM5, DES, HLA-DRB4, HLA-DQA1, CALD1, SLC26A2, CLEC3B, MYH11, IKZF3, EIF3C, FGL2, CCL5, IKZF1, EVI2B, GZMA, PLAC9, NIBAN1, HLA-DQA2, CYP27A1, CD3G, EFEMP1, PKDCC, EDN1,
S100A4, EIF3CL, MYL9, NAAA, BTG2, AQP8, NCF1
